Gene list: hlae
Species: Homo sapiens
Database: Harmonizome dataset GeneRIF Biological Term Annotations
Set type: biological term
Association: gene-biological term associations from literature-supported statements describing functions of genes
Measurement: association by literature curation

Genes (20):
ABCC10, HLA-G, TRA, IL27, HLA-F, XPO1, KLRC1, HLA-E, HLA-A, MICB, HLA-B, MICA, TRB, HSPD1, KLRD1, PSG1, GATA1, HLA-C, IFNG, KLRC2
